# anterograde axonal protein transport (GO:0099641)

Organism: Homo sapiens
Source: miEAA, GO Annotations indirect mature

microRNAs (184):
hsa-miR-1-3p, hsa-miR-103a-3p, hsa-miR-106b-5p, hsa-miR-1200, hsa-miR-1228-3p, hsa-miR-1248, hsa-miR-1265, hsa-miR-128-3p, hsa-miR-1295b-3p, hsa-miR-1296-5p, hsa-miR-1343-5p, hsa-miR-140-3p, hsa-miR-142-3p, hsa-miR-143-5p, hsa-miR-148b-3p, hsa-miR-155-5p, hsa-miR-15a-3p, hsa-miR-15a-5p, hsa-miR-15b-5p, hsa-miR-16-5p, hsa-miR-17-5p, hsa-miR-183-5p, hsa-miR-186-5p, hsa-miR-192-5p, hsa-miR-193a-3p,
hsa-miR-194-3p, hsa-miR-195-5p, hsa-miR-203a-3p, hsa-miR-2053, hsa-miR-2054, hsa-miR-215-5p, hsa-miR-216b-3p, hsa-miR-222-3p, hsa-miR-25-3p, hsa-miR-2861, hsa-miR-3064-5p, hsa-miR-30a-5p, hsa-miR-30b-5p, hsa-miR-30c-5p, hsa-miR-30d-5p, hsa-miR-30e-5p, hsa-miR-3116, hsa-miR-3121-3p, hsa-miR-3127-3p, hsa-miR-3147, hsa-miR-3180, hsa-miR-3180-3p, hsa-miR-3184-5p, hsa-miR-3190-5p, hsa-miR-3196,
hsa-miR-32-3p, hsa-miR-32-5p, hsa-miR-3202, hsa-miR-320a-3p, hsa-miR-329-3p, hsa-miR-335-5p, hsa-miR-338-3p, hsa-miR-34a-5p, hsa-miR-3605-5p, hsa-miR-3606-3p, hsa-miR-3617-5p, hsa-miR-362-3p, hsa-miR-363-3p, hsa-miR-3652, hsa-miR-3667-3p, hsa-miR-367-3p, hsa-miR-3675-3p, hsa-miR-374c-5p, hsa-miR-376a-3p, hsa-miR-378a-5p, hsa-miR-382-5p, hsa-miR-3914, hsa-miR-3919, hsa-miR-3926, hsa-miR-3941,
hsa-miR-3945, hsa-miR-3960, hsa-miR-423-5p, hsa-miR-424-5p, hsa-miR-4253, hsa-miR-4255, hsa-miR-4282, hsa-miR-4325, hsa-miR-4425, hsa-miR-4430, hsa-miR-4432, hsa-miR-4467, hsa-miR-4486, hsa-miR-4493, hsa-miR-4496, hsa-miR-4505, hsa-miR-450a-1-3p, hsa-miR-4512, hsa-miR-451b, hsa-miR-4524a-5p, hsa-miR-4524b-5p, hsa-miR-4533, hsa-miR-4649-5p, hsa-miR-466, hsa-miR-4672,
hsa-miR-4696, hsa-miR-4717-5p, hsa-miR-4722-5p, hsa-miR-4724-3p, hsa-miR-4747-5p, hsa-miR-4778-3p, hsa-miR-4789-3p, hsa-miR-4793-3p, hsa-miR-485-5p, hsa-miR-497-5p, hsa-miR-5008-5p, hsa-miR-503-5p, hsa-miR-504-3p, hsa-miR-508-5p, hsa-miR-5088-3p, hsa-miR-513a-3p, hsa-miR-513c-3p, hsa-miR-5196-5p, hsa-miR-5197-3p, hsa-miR-520f-5p, hsa-miR-548av-3p, hsa-miR-548g-3p, hsa-miR-548s, hsa-miR-548u, hsa-miR-5580-5p,
hsa-miR-5684, hsa-miR-5698, hsa-miR-5704, hsa-miR-5787, hsa-miR-603, hsa-miR-6073, hsa-miR-6081, hsa-miR-610, hsa-miR-6124, hsa-miR-615-3p, hsa-miR-6165, hsa-miR-633, hsa-miR-641, hsa-miR-646, hsa-miR-6499-3p, hsa-miR-6501-3p, hsa-miR-6504-5p, hsa-miR-6512-3p, hsa-miR-655-3p, hsa-miR-661, hsa-miR-6720-3p, hsa-miR-6720-5p, hsa-miR-6729-5p, hsa-miR-6756-3p, hsa-miR-6770-5p,
hsa-miR-6771-3p, hsa-miR-6777-5p, hsa-miR-6778-3p, hsa-miR-6816-5p, hsa-miR-6825-5p, hsa-miR-6828-5p, hsa-miR-6838-5p, hsa-miR-6842-3p, hsa-miR-6849-3p, hsa-miR-6862-5p, hsa-miR-6868-3p, hsa-miR-6875-3p, hsa-miR-6889-5p, hsa-miR-6894-5p, hsa-miR-6895-5p, hsa-miR-7-5p, hsa-miR-7160-3p, hsa-miR-7161-5p, hsa-miR-765, hsa-miR-766-3p, hsa-miR-7703, hsa-miR-7852-3p, hsa-miR-7977, hsa-miR-8065, hsa-miR-8072,
hsa-miR-8485, hsa-miR-873-5p, hsa-miR-874-5p, hsa-miR-892a, hsa-miR-922, hsa-miR-92a-3p, hsa-miR-92b-3p, hsa-miR-939-3p, hsa-miR-939-5p
